Organism: Mus musculus
Source: MSigDB 2026.2.Mm, Mammalian Phenotype Ontology

Members (14):
Adig, Arv1, Bscl2, Bub1b, Ccdc92, Cidec, Npffr2, Npy6r, Phf2, Ppard, Prcp, Rln3, Rps6kb1, Sik3

Gene list: MP_DECREASED_MESENTERIC_FAT_PAD_WEIGHT
less than average weight of the encapsulated adipose tissue associated with the mesentery
Exact source: MP:0009299
